OTUD1
Homo sapiens, miEAA, miRTarBase mature

microRNAs (26):
- hsa-miR-6761-5p
- hsa-miR-181a-5p
- hsa-miR-570-3p
- hsa-miR-3910
- hsa-miR-340-5p
- hsa-miR-4251
- hsa-miR-124-3p
- hsa-miR-181c-5p
- hsa-miR-421
- hsa-miR-3613-3p
- hsa-miR-3714
- hsa-miR-19b-3p
- hsa-miR-539-5p
- hsa-miR-506-3p
- hsa-miR-181d-5p
- hsa-miR-543
- hsa-miR-4262
- hsa-miR-192-5p
- hsa-miR-4329
- hsa-miR-335-5p
- hsa-miR-320a-3p
- hsa-miR-19a-3p
- hsa-miR-181b-5p
- hsa-miR-26b-5p
- hsa-miR-26a-5p
- hsa-miR-21-5p
